# ZFAT-AS1

Organism: Homo sapiens
Source: miEAA, NPInter mature

microRNAs (4):
- hsa-miR-3118
- hsa-miR-410-3p
- hsa-miR-134-5p
- hsa-miR-758-3p
